Lotus japonicus: curated Gene Ontology annotations
Source: UniProt-GOA
Evidence codes: EXP inferred from experiment; IDA direct assay; IEP expression pattern; IMP mutant phenotype; IPI physical interaction; ISS sequence or structural similarity; NAS non-traceable author statement; RCA reviewed computational analysis; TAS traceable author statement

(E)-beta-ocimene synthase activity (molecular function, GO:0034768)
- EBOS (Tricyclene synthase EBOS, chloroplastic): enables, EXP PMID:15310830

DNA-binding transcription factor activity (molecular function, GO:0003700)
- CYCLOPS (Protein CYCLOPS): enables, IDA PMID:27020747

FAD binding (molecular function, GO:0071949)
- NIA (Nitrate reductase [NADH]): enables, ISS

aminopeptidase activity (molecular function, GO:0004177)
- APP1 (Aminopeptidase P1): enables, ISS

calcium/calmodulin-dependent protein kinase activity (molecular function, GO:0004683)
- CCAMK (Calcium and calcium/calmodulin-dependent serine/threonine-protein kinase): enables, IDA PMID:16810257

chitinase activity (molecular function, GO:0004568)
- CHIT5 (Class V chitinase CHIT5): enables, IDA PMID:27383628

digalactosyldiacylglycerol synthase activity (molecular function, GO:0046481)
- DGD1 (Digalactosyldiacylglycerol synthase 1, chloroplastic): enables, ISS
- DGD2 (Digalactosyldiacylglycerol synthase 2, chloroplastic): enables, ISS

endochitinase activity (molecular function, GO:0008843)
- CHIT5: enables, EXP PMID:27383628

heme oxygenase (decyclizing) activity (molecular function, GO:0004392)
- HO1 (Heme oxygenase 1, chloroplastic): enables, IDA PMID:37329247; enables, IMP PMID:37329247

hydroxyproline O-arabinosyltransferase activity (molecular function, GO:1990585)
- PLENTY (Hydroxyproline O-arabinosyltransferase PLENTY): enables, EXP PMID:30351431

isoflavone 4'-O-methyltransferase activity (molecular function, GO:0030746)
- HI4'OMT (Isoflavone 4'-O-methyltransferase): enables, IDA PMID:12610212

isoleucine N-monooxygenase (oxime forming) activity (molecular function, GO:0102001)
- CYP79D4 (Isoleucine N-monooxygenase 2): enables, EXP PMID:15122013
- CYP79D3 (Isoleucine N-monooxygenase 1): enables, EXP PMID:15122013

long-chain-alcohol oxidase activity (molecular function, GO:0046577)
- FAO1 (Long-chain-alcohol oxidase FAO1): enables, IDA PMID:18396913

molybdenum ion binding (molecular function, GO:0030151)
- NIA: enables, ISS

monooxygenase activity (molecular function, GO:0004497)
- CYP79D4: enables, IDA PMID:15122013
- CYP79D3: enables, IDA PMID:15122013

oxygen carrier activity (molecular function, GO:0005344)
- LB1 (Leghemoglobin 1): enables, IMP PMID:25868982

protein binding (molecular function, GO:0005515)
- CCAMK: enables, IPI with UniProtKB:D5LXJ0 PMID:21209278; enables, IPI with UniProtKB:A9XMT3 PMID:19074278
- RAM1 (GRAS family protein RAM1): enables, IPI with UniProtKB:A0A1B1WAJ0 PMID:25560877
- NBCL (BTB/POZ domain and ankyrin repeat-containing protein NBCL): enables, IPI with UniProtKB:A0A2Z5GDY5 (occurs in cytoplasm; occurs in nucleus; occurs in extrinsic component of plasma membrane)
- CYCLOPS: enables, IPI with UniProtKB:A0AAR7 PMID:19074278
- RAD1 (GRAS family protein RAD1): enables, IPI with UniProtKB:A0A145P7T2 PMID:25560877; enables, IPI with UniProtKB:Q2PEG7 PMID:25560877
- APP1: enables, IPI with UniProtKB:G3LSH3 (occurs in cytoplasm; occurs in nucleus; occurs in extrinsic component of plasma membrane)
- NSP2 (Protein NODULATION SIGNALING PATHWAY 2): enables, IPI with UniProtKB:A0A1B1WAJ0 PMID:25560877
- CIP73 (Ubiquitin-like domain-containing protein CIP73): enables, IPI with UniProtKB:A0AAR7 PMID:21209278

protein homodimerization activity (molecular function, GO:0042803)
- RAM1: enables, IDA PMID:25560877
- NBCL: enables, IDA
- CYCLOPS: enables, IPI with UniProtKB:A9XMT3 PMID:19074278
- RAD1: NOT enables, IDA PMID:25560877

protein serine kinase activity (molecular function, GO:0106310)
- CCAMK: enables, EXP PMID:25868982

sequence-specific DNA binding (molecular function, GO:0043565)
- CYCLOPS: enables, IDA PMID:28503742; enables, IDA PMID:27020747

terpene synthase activity (molecular function, GO:0010333)
- EBOS: enables, IDA PMID:15310830

tricyclene synthase activity (molecular function, GO:0102701)
- EBOS: enables, EXP PMID:15310830

ubiquitin protein ligase activity (molecular function, GO:0061630)
- LIN (Putative E3 ubiquitin-protein ligase LIN-2): enables, NAS PMID:19776163
- CERBERUS (Putative E3 ubiquitin-protein ligase LIN-1): enables, NAS PMID:19508425

valine N-monooxygenase (oxime forming) activity (molecular function, GO:0102002)
- CYP79D4: enables, EXP PMID:15122013
- CYP79D3: enables, EXP PMID:15122013

Golgi membrane (cellular component, GO:0000139)
- PLENTY: located in, EXP PMID:30351431

apoplast (cellular component, GO:0048046)
- SBTM4 (Subtilisin-like protease 4): located in, ISS
- SbtS (Subtilisin-like serine-protease S): located in, ISS
- SBTM1 (Subtilisin-like protease 1): located in, IDA PMID:19220794
- SBTM3 (Subtilisin-like protease 3): located in, ISS

chloroplast stroma (cellular component, GO:0009570)
- EBOS: located in, ISS

cytoplasm (cellular component, GO:0005737)
- RAM1: located in, IDA PMID:25560877
- NBCL: located in, IDA
- APP1: located in, IDA

endoplasmic reticulum (cellular component, GO:0005783)
- NSP2: located in, ISS

extracellular region (cellular component, GO:0005576)
- SBTM4: located in, ISS
- SbtS: located in, ISS
- SBTM1: located in, IDA PMID:19220794
- SBTM3: located in, ISS

extrinsic component of plasma membrane (cellular component, GO:0019897)
- NBCL: located in, IDA
- APP1: located in, IDA

host bacteroid-containing symbiosome (cellular component, GO:0043663)
- LB1: located in, IDA PMID:12461135
- LB3 (Leghemoglobin 3): located in, IDA PMID:12461135
- LB2 (Leghemoglobin 2): located in, IDA PMID:12461135

membrane (cellular component, GO:0016020)
- Q9LKJ5 (Multifunctional transport intrinsic membrane protein 2): located in, TAS PMID:11244102

nuclear membrane (cellular component, GO:0031965)
- NSP2: located in, EXP PMID:24400899; located in, EXP PMID:17244637; located in, EXP PMID:25560877

nucleus (cellular component, GO:0005634)
- LB1: located in, ISS
- CCAMK: located in, EXP PMID:21209278; located in, EXP PMID:19074278
- RAM1: located in, IDA PMID:25560877
- NBCL: located in, IDA
- LB3: located in, ISS
- CYCLOPS: located in, IDA PMID:19074278
- RAD1: located in, IDA PMID:25560877
- IPN2 (Myb family transcription factor IPN2): located in, EXP PMID:24400899
- APP1: located in, IDA
- NSP2: located in, IDA PMID:25560877
- RHL1 (bHLH transcription factor RHL1): located in, EXP PMID:19675148
- CIP73: located in, IDA PMID:21209278
- LB2: located in, ISS

periarbuscular membrane (cellular component, GO:0085042)
- PT4 (Low affinity inorganic phosphate transporter 4): located in, ISS

plasma membrane (cellular component, GO:0005886)
- P0DKC2 (Casparian strip membrane protein 1): located in, IDA PMID:24920445

plastid (cellular component, GO:0009536)
- HO1: located in, IDA PMID:37329247

plastid outer membrane (cellular component, GO:0009527)
- DGD1: located in, ISS
- DGD2: located in, ISS

alcohol metabolic process (biological process, GO:0006066)
- FAO1: involved in, IDA PMID:18396913

arbuscular mycorrhizal association (biological process, GO:0036377)
- RAM1: involved in, IMP PMID:25560877; involved in, IMP PMID:27020747
- SBTM4: involved in, ISS
- GLB1-1 (Anaerobic nitrite reductase Glb1-1): involved in, IEP PMID:12461135
- CYCLOPS: involved in, IMP PMID:19074278; involved in, IMP PMID:27020747
- RAD1: involved in, IMP PMID:25560877; involved in, IMP PMID:27020747
- SbtS: involved in, ISS
- SBTM1: involved in, IMP PMID:19220794
- SBTM3: involved in, IMP PMID:19220794
- PT4: involved in, IMP PMID:26476189

biological process involved in interaction with symbiont (biological process, GO:0051702)
- HO1: involved in, IMP PMID:37329247

cellular response to phosphate starvation (biological process, GO:0016036)
- RAD1: involved in, IEP PMID:25560877
- PT4: involved in, IEP PMID:26476189; involved in, IMP PMID:26476189

chitin catabolic process (biological process, GO:0006032)
- CHIT5: involved in, IDA PMID:27383628

cyanogenic glycoside biosynthetic process (biological process, GO:0019756)
- CYP79D4: involved in, IDA PMID:15122013
- CYP79D3: involved in, IDA PMID:15122013

defense response to fungus (biological process, GO:0050832)
- CHIT5: involved in, IDA PMID:27383628

detection of phosphate ion (biological process, GO:0010247)
- RAD1: involved in, IEP PMID:25560877
- PT4: involved in, IMP PMID:26476189

glycerol transmembrane transport (biological process, GO:0015793)
- Q9LKJ5: involved in, RCA PMID:11244102

heme catabolic process (biological process, GO:0042167)
- HO1: involved in, IMP PMID:37329247

heme oxidation (biological process, GO:0006788)
- HO1: involved in, IMP PMID:37329247

intracellular oxygen homeostasis (biological process, GO:0032364)
- LB1: involved in, IMP PMID:15797021; involved in, IMP PMID:17990967; involved in, IMP PMID:25868982
- LB3: involved in, IMP PMID:15797021; involved in, IMP PMID:17990967
- LB2: involved in, IMP PMID:15797021; involved in, IMP PMID:17990967

isoflavonoid phytoalexin biosynthetic process (biological process, GO:0009701)
- HI4'OMT: involved in, IDA PMID:12610212

lateral root formation (biological process, GO:0010311)
- PT4: involved in, IMP PMID:26476189

nitric oxide biosynthetic process (biological process, GO:0006809)
- GLB1-1: involved in, IDA PMID:27443280; involved in, IMP PMID:27443280; involved in, IMP PMID:30597068

nodulation (biological process, GO:0009877)
- LB1: involved in, IEP PMID:12461135; involved in, IMP PMID:15797021; involved in, IMP PMID:17990967
- CHIT5: involved in, IMP PMID:30284535
- NBCL: acts upstream of or within positive effect, IMP
- GLB1-1: involved in, IEP PMID:12461135; involved in, IEP PMID:30597068; involved in, IDA PMID:27443280
- LB3: involved in, IEP PMID:12461135; involved in, IMP PMID:15797021; involved in, IMP PMID:17990967
- CYCLOPS: involved in, IMP PMID:19074278
- ERN1 (Ethylene-responsive transcription factor ERN1): involved in, IMP PMID:28503742; involved in, IMP PMID:28028038; involved in, IMP PMID:28068194
- APP1: acts upstream of or within negative effect, IMP
- HO1: involved in, IMP PMID:37329247
- CIP73: involved in, IMP PMID:21209278
- LB2: involved in, IEP PMID:12461135; involved in, IMP PMID:15797021; involved in, IMP PMID:17990967

positive regulation of DNA-templated transcription (biological process, GO:0045893)
- CYCLOPS: involved in, IDA PMID:28503742

regulation of DNA-templated transcription (biological process, GO:0006355)
- RAM1: involved in, IMP PMID:27020747
- CYCLOPS: involved in, IDA PMID:27020747
- ERN1: involved in, IDA PMID:28068194; involved in, IDA PMID:28503742; involved in, IDA PMID:28028038
- RAD1: involved in, IMP PMID:27020747

response to abscisic acid (biological process, GO:0009737)
- GLB2-1 (Atypical leghemoglobin 2-1): involved in, IEP (occurs in PO:0009005) PMID:21073469
- GLB1-1: involved in, IEP (occurs in PO:0003023) PMID:21073469; involved in, IEP PMID:15668209; involved in, IEP PMID:30597068
- GLB1-2 (Anaerobic nitrite reductase Glb1-2): involved in, IEP (occurs in PO:0009005) PMID:21073469

response to absence of light (biological process, GO:0009646)
- HO1: involved in, IMP PMID:37329247

response to cold (biological process, GO:0009409)
- GLB3-1 (Group 2 truncated hemoglobin 3-1): involved in, IEP (occurs in PO:0025297) PMID:21073469
- GLB1-1: involved in, IEP (occurs in PO:0025297) PMID:21073469; involved in, IEP PMID:15668209
- FAO1: involved in, IEP PMID:18396913

response to cytokinin (biological process, GO:0009735)
- GLB3-1: involved in, IEP (occurs in PO:0003023) PMID:21073469
- GLB2-1: involved in, IEP (occurs in PO:0003023) PMID:21073469
- GLB1-1: involved in, IEP (occurs in PO:0009005) PMID:21073469; involved in, IEP PMID:15668209

response to ethylene (biological process, GO:0009723)
- GLB1-1: involved in, IEP PMID:30597068

response to herbivore (biological process, GO:0080027)
- EBOS: involved in, IEP PMID:15310830

response to hypoxia (biological process, GO:0001666)
- GLB1-1: involved in, IEP (occurs in PO:0025297) PMID:21073469; involved in, IEP PMID:15668209

response to jasmonic acid (biological process, GO:0009753)
- GLB2-1: involved in, IEP (occurs in PO:0009005) PMID:21073469

response to nitrate (biological process, GO:0010167)
- HO1: involved in, IMP PMID:37329247

response to nitric oxide (biological process, GO:0071731)
- GLB1-1: involved in, IEP PMID:21073469; involved in, IEP PMID:15668209; involved in, IEP PMID:30597068

response to polyamine macromolecule (biological process, GO:1904583)
- GLB2-1: involved in, IEP (occurs in PO:0009005) PMID:21073469

response to sucrose (biological process, GO:0009744)
- GLB1-1: involved in, IEP (occurs in PO:0025297) PMID:21073469
- GLB1-2: involved in, IEP (occurs in PO:0025297) PMID:21073469; involved in, IEP PMID:15668209

response to symbiont (biological process, GO:0009608)
- CCAMK: involved in, IDA PMID:16810257

response to symbiotic bacterium (biological process, GO:0009609)
- LB1: involved in, IEP PMID:12461135; involved in, IEP PMID:31355948; involved in, IMP PMID:15797021
- NBCL: involved in, IEP
- SBTM4: involved in, IEP PMID:19220794
- GLB1-1: involved in, IEP PMID:12461135; involved in, IEP PMID:15668209
- LB3: involved in, IEP PMID:12461135; involved in, IEP PMID:31355948; involved in, IMP PMID:15797021
- SbtS: involved in, IEP PMID:19220794; involved in, IEP PMID:15980262
- APP1: involved in, IEP
- SBTM1: NOT involved in, IEP PMID:19220794
- HO1: involved in, IEP PMID:37329247
- SBTM3: NOT involved in, IEP PMID:19220794
- LB2: involved in, IEP PMID:12461135; involved in, IEP PMID:31355948; involved in, IMP PMID:15797021

response to symbiotic fungus (biological process, GO:0009610)
- RAM1: involved in, IEP PMID:27020747
- SBTM4: involved in, IEP PMID:19220794
- GLB1-1: involved in, IEP PMID:12461135
- RAD1: involved in, IEP PMID:25560877
- SbtS: involved in, IEP PMID:19220794; involved in, IEP PMID:15980262
- SBTM1: involved in, IEP PMID:19220794
- SBTM3: involved in, IEP PMID:19220794
- PT4: involved in, IEP PMID:19220794

response to wounding (biological process, GO:0009611)
- EBOS: involved in, IEP PMID:15310830

water transport (biological process, GO:0006833)
- Q9LKJ5: involved in, RCA PMID:11244102
